Disease: Alopecia universalis
Species: Homo sapiens
Database: Orphanet rare diseases and associated genes
Description: A disorder of most severe form of alopecia areata, an inflammatory disease of the hair follicle, which is characterized by a complete loss of hair of the scalp and all the hair-bearing areas of the body.
Identifier: ORPHA:701
Parent terms: is a Genetic alopecia; is a Alopecia

Associated genes (1):
- HR (HR lysine demethylase and nuclear receptor corepressor): disease-causing germline mutation(s), PMID:9445480
